spiperone
Homo sapiens, DSigDB

Evidence: ChEMBL activity

Targets (4):
- DRD1 (dopamine receptor D1): Potency 12589.3 nM
- CYP2D6 (cytochrome P450 family 2 subfamily D member 6 (gene/pseudogene)): AC50 1584.89 nM; AC50 2511.89 nM; AC50 1000.0 nM; Potency 2511.9 nM
- CYP2C19 (cytochrome P450 family 2 subfamily C member 19): AC50 6309.57 nM; Potency 6309.6 nM
- HIF1A (hypoxia inducible factor 1 subunit alpha): Potency 25118.9 nM
